SLC39A14
Homo sapiens, miEAA, miRTarBase mature

microRNAs (21):
hsa-miR-1-3p hsa-miR-137-3p hsa-miR-155-5p hsa-miR-15b-5p hsa-miR-16-5p hsa-miR-205-5p hsa-miR-25-3p hsa-miR-3140-5p hsa-miR-32-5p hsa-miR-33a-5p hsa-miR-3614-3p hsa-miR-363-3p hsa-miR-367-3p hsa-miR-4729 hsa-miR-4766-5p hsa-miR-539-5p hsa-miR-580-3p hsa-miR-646 hsa-miR-9-5p hsa-miR-92a-3p hsa-miR-92b-3p
